# cardiac right ventricle morphogenesis

Organism: Homo sapiens
Source: Harmonizome dataset GO Biological Process Annotations 2025
Set type: biological process
Association: gene-biological process associations from curated gene annotations
Measurement: association by literature curation

The process in which the right cardiac ventricle is generated and organized. (Gene Ontology, GO_0003215)

Genes (14):
- BMP4 (bone morphogenetic protein 4)
- BMPR1A (bone morphogenetic protein receptor type 1A)
- FOXH1 (forkhead box H1)
- GATA3 (GATA binding protein 3)
- GATA4 (GATA binding protein 4)
- HAND1 (heart and neural crest derivatives expressed 1)
- HEY2 (hes related family bHLH transcription factor with YRPW motif 2)
- ISL1 (ISL LIM homeobox 1)
- JAG1 (jagged canonical Notch ligand 1)
- NKX2-5 (NK2 homeobox 5)
- SOX4 (SRY-box transcription factor 4)
- TBX20 (T-box transcription factor 20)
- TGFB2 (transforming growth factor beta 2)
- ZFPM2 (zinc finger protein, FOG family member 2)

Link: http://amigo.geneontology.org/amigo/term/GO:0003215
